Organism: Xenopus tropicalis
Source: Gene Ontology annotations
Aspect: biological process
Evidence codes: IBA biological aspect of ancestor

Genes annotated directly (3):
- ndufs7 (NADH:ubiquinone oxidoreductase core subunit S7): involved in, IBA
- mt-nd4: involved in, IBA
- mt-nd5: involved in, IBA

GO term: electron transport coupled proton transport
The transport of protons against an electrochemical gradient, using energy from electron transport.
Identifier: GO:0015990
Parent terms: is a energy coupled proton transmembrane transport, against electrochemical gradient
